superior cervical ganglion VIP neuron, peripheral nervous system
Homo sapiens, Human Reference Atlas ASCT+B tables

Located in: superior cervical ganglion
Organ: peripheral nervous system
References: Baffi (1992) https://doi.org/10.1016/0006-8993(92)90591-V; https://doi.org/10.1016/0006-8993(92)90591-V; Kokubun (2019) http://dx.doi.org/10.1016/j.tice.2019.04.006; http://dx.doi.org/10.1016/j.tice.2019.04.006

Protein markers (1):
VIP
